SLAIN2 (Homo sapiens): relations recorded in curated interaction databases

SLAIN2 interacts with ANKFY1 (BioGRID) [PMID 34079125]; AP2B1 (BioGRID) [PMID 34079125]; APP (BioGRID) [PMID 21832049]; APPBP2 (IntAct/BioGRID) [PMID 26496610]; ARHGEF4 (IntAct/BioGRID) [PMID 32203420]; ARHGEF6 (IntAct/BioGRID) [PMID 32203420]; ARL8A (BioGRID) [PMID 35844135]; BICD2 (BioGRID) [PMID 28718761]; BRCA1 (BioGRID) [PMID 25184681]; BRPF3 (BioGRID) [PMID 31753913]; CAMSAP2 (BioGRID) [PMID 34079125]; CARMIL1 (BioGRID) [PMID 22939629]; CASK (BioGRID) [PMID 30217970]; CCDC61 (IntAct/BioGRID) [PMID 26496610]; CCNF (BioGRID) [PMID 36114006]; CDCA5 (BioGRID) [PMID 31010829]; CDT1 (IntAct/BioGRID) [PMID 26496610]; CEP128 (IntAct/BioGRID) [PMID 26638075]; CEP131 (IntAct/BioGRID) [PMID 26496610]; CEP170 (IntAct/BioGRID) [PMID 26638075]; CEP20 (IntAct/BioGRID) [PMID 26496610]; CFH (BioGRID) [PMID 34943047]; CKAP5 (IntAct/BioGRID) [PMID 20360068, 26496610, 28514442, 30217970, 33961781, 35271311]; CLIP1 (BioGRID) [PMID 34079125]; CNTRL (IntAct/BioGRID) [PMID 26638075].
SLAIN2 interacts with COPS2 (BioGRID) [PMID 22939629]; CTBP1 (IntAct) [PMID 31041561]; CYLD (BioGRID) [PMID 27591049]; DAPK1 (IntAct/BioGRID) [PMID 29513927]; DCTN1 (IntAct/BioGRID) [PMID 26638075, 34079125]; DDX39A (BioGRID) [PMID 32393512]; ESR1 (IntAct/BioGRID) [PMID 31527615, 33731348]; EZR (BioGRID) [PMID 34079125]; FOCAD (IntAct/BioGRID) [PMID 26496610]; FOXO1 (BioGRID) [PMID 36964488]; FXR1 (IntAct/BioGRID) [PMID 26496610]; FXR2 (IntAct/BioGRID) [PMID 26496610]; GOLGA1 (BioGRID) [PMID 34079125]; GRB2 (IntAct/BioGRID) [PMID 21706016]; GRK2 (IntAct/BioGRID) [PMID 26496610]; H3C1 (BioGRID) [PMID 26527279]; H3C10 (BioGRID) [PMID 26527279]; H3C11 (BioGRID) [PMID 26527279]; H3C12 (BioGRID) [PMID 26527279]; H3C2 (BioGRID) [PMID 26527279]; H3C3 (BioGRID) [PMID 26527279]; H3C4 (BioGRID) [PMID 26527279]; H3C6 (BioGRID) [PMID 26527279]; H3C7 (BioGRID) [PMID 26527279]; H3C8 (BioGRID) [PMID 26527279].
SLAIN2 interacts with HDAC2 (BioGRID) [PMID 30737378]; HMGN1 (BioGRID) [PMID 33961781]; HSPA5 (BioGRID) [PMID 36042349]; INTS12 (BioGRID) [PMID 33961781]; JARID2 (IntAct/BioGRID) [PMID 26496610]; KIF2A (BioGRID) [PMID 34079125]; KLC2 (BioGRID) [PMID 22939629]; LATS1 (BioGRID) [PMID 35941108]; LOXL2 (IntAct) [PMID 31911079]; LYSMD2 (IntAct/BioGRID) [PMID 26496610]; MAGEA10 (IntAct/BioGRID) [PMID 26496610]; MANF (BioGRID) [PMID 33961781]; MAP2K1 (IntAct/BioGRID) [PMID 31980649]; MAPRE1 (BioGRID) [PMID 29162697, 34079125, 35271311]; MAPRE2 (BioGRID) [PMID 30217970]; MAPRE3 (BioGRID) [PMID 34079125]; MAPT (IntAct) [PMID 35063084]; MAU2 (BioGRID) [PMID 31010829]; METTL15 (BioGRID) [PMID 33961781]; MYCBP2 (IntAct/BioGRID) [PMID 26496610]; MZT2A (IntAct/BioGRID) [PMID 26496610]; NNT (IntAct/BioGRID) [PMID 26496610]; NPM1 (BioGRID) [PMID 23402259]; P4HA1 (IntAct/BioGRID) [PMID 26496610]; PCDHA10 (IntAct/BioGRID) [PMID 28514442, 33961781].
SLAIN2 interacts with PCM1 (IntAct/BioGRID) [PMID 26496610]; PFN1 (BioGRID) [PMID 34079125]; PLEKHA4 (BioGRID) [PMID 31091453]; PML (BioGRID) [PMID 34795231]; POC1A (IntAct/BioGRID) [PMID 26638075]; POTEF (BioGRID) [PMID 33961781]; PRDX5 (IntAct/BioGRID) [PMID 26496610]; PRKN (BioGRID) [PMID 35256949]; PRMT1 (BioGRID) [PMID 34728620]; PTPRD (IntAct/BioGRID) [PMID 22305495]; RARA (BioGRID) [PMID 23402259]; RDX (BioGRID) [PMID 34079125]; RET (BioGRID) [PMID 26496610]; RNF20 (IntAct/BioGRID) [PMID 26496610]; S100A2 (BioGRID) [PMID 33961781]; SEPTIN10 (BioGRID) [PMID 34079125]; SGO2 (BioGRID) [PMID 30217970]; SH2D4A (BioGRID) [PMID 33961781]; SH3KBP1 (BioGRID) [PMID 19531213]; SMURF1 (BioGRID) [PMID 20804422]; SOX2 (BioGRID) [PMID 34732716]; SQSTM1 (BioGRID) [PMID 34079125]; SRPK1 (IntAct/BioGRID) [PMID 23602568]; SRPK2 (IntAct/BioGRID) [PMID 23602568]; SRSF10 (IntAct/BioGRID) [PMID 26496610].
SLAIN2 interacts with SS18L2 (IntAct/BioGRID) [PMID 26496610]; TACC2 (IntAct/BioGRID) [PMID 26496610]; TACC3 (IntAct/BioGRID) [PMID 26496610, 28514442, 33961781]; TARS3 (IntAct/BioGRID) [PMID 26496610]; TP53 (BioGRID) [PMID 32807901]; TRIB1 (IntAct/BioGRID) [PMID 26496610]; TRIM27 (IntAct/BioGRID) [PMID 26496610]; TRIM36 (BioGRID) [PMID 34079125]; TRIM37 (BioGRID) [PMID 32908313]; TRIM67 (BioGRID) [PMID 36215168]; TSKS (BioGRID) [PMID 33961781]; TTC19 (IntAct/BioGRID) [PMID 28514442, 33961781]; TUBA1A (IntAct) [PMID 27291054]; TUBA1B (BioGRID) [PMID 35271311]; TUBA4A (BioGRID) [PMID 34079125]; TUBB3 (IntAct) [PMID 27291054]; TUBB4B (BioGRID) [PMID 35271311]; TULP3 (IntAct/BioGRID) [PMID 23414517, 33187986]; UQCC1 (BioGRID) [PMID 33961781]; VASP (BioGRID) [PMID 34079125]; VIM (BioGRID) [PMID 34079125]; VIRMA (BioGRID) [PMID 29507755]; VRK1 (BioGRID) [PMID 33961781]; WAC (IntAct/BioGRID) [PMID 26496610]; WAPL (BioGRID) [PMID 31010829].
SLAIN2 interacts with XPO1 (BioGRID) [PMID 26673895]; YBX3 (IntAct/BioGRID) [PMID 26496610]; YTHDC1 (IntAct/BioGRID) [PMID 26496610]; YWHAB (IntAct/BioGRID) [PMID 28514442, 33961781]; YWHAG (IntAct/BioGRID) [PMID 28514442, 33961781, 36931259]; YWHAH (IntAct/BioGRID) [PMID 28514442, 33961781, 36931259]; YWHAQ (IntAct) [PMID 28514442]; YWHAZ (IntAct) [PMID 15161933]; ZRANB1 (BioGRID) [PMID 35944360].